cardiolipin dehydrogenase (NAD+) activity
Homo sapiens, Gene Ontology annotations

Catalysis of the reaction: a cardiolipin + NAD+ = a diphosphatidylglycerone + NADH + H+.

Identifier: GO:0160241
Parent terms: is a oxidoreductase activity, acting on the CH-OH group of donors, NAD or NADP as acceptor
Aspect: molecular function
Evidence codes: IDA direct assay

Genes annotated directly (1):
- HSD17B10 (hydroxysteroid 17-beta dehydrogenase 10): enables, IDA PMID:26338420
